Organism: Homo sapiens
Source: ChEA3 tissue library, cervix
Content: genes co-expressed with the factor in samples of this tissue

Co-expressed genes (300):
RP11-332G1.1, RP11-622O11.5, RP11-114M5.3, RP1-19N1.1, RP11-29H23.6, CLIC4P2, SNX18P9, CTD-2396E7.7, CLCN1, RP4-630J13.1, DAZL, RP1-97D16.1, WDR73, TRIM53CP, RP11-471G13.2, CBX3P6, MIX23P2, CETN4P, TMEM235, RP5-837I24.1, TRAV13-2, LOC401913, RP11-96J15.2, RPL21P47, RP11-791G16.4,
RP11-255M6.1, RPL23AP31, LGR6, PTCRA, RP11-795H16.2, RP11-144G6.13, RPL7AP23, MED15P1, GH1, OR10S1, RP11-335L23.2, AC005102.1, RPL9, HSPE1P5, APOOP2, CATSPERD, ALYREF, MTCYBP21, CHCHD3P3, CSHL1, PRDX2P4, MFRP, RPS6P8, RP11-790J24.2, AC004074.4,
AC008132.14, RP11-548K12.10, TRAF6P1, NUTF2P4, MTHFD2P7, SUMO2P20, PYDC1, MARCHF5, FAR1P1, CHCHD2P7, CDH16, DAP3P1, NMRK2, CIAO2AP2, BEST2, PCNPP4, RP5-1189B24.1, CRY1, RP4-800M22.4, CMA1, RP11-11C20.1, AC006116.13, RP11-356C4.6, TRPC2, BP-2171C21.4,
CLCP2, TUBB3P1, MMP20, RPS20P2, RP11-402G3.6, C3P1, AC008065.1, AC136352.2, RP11-101E5.7, GH2, CDC27, F2, AC005838.2, CHUK, MYBPC3, PSMC1P4, RP11-402P6.15, RP11-66N5.2, BLOC1S5-TXNDC5, CTD-2287O16.3, GPR32P1, IGFALS, GOT2P1, CTAGE13P, TRIM80P,
RP11-375A20.1, RSPH6A, RPL12P2, ETF1, SLC30A6, HIGD1AP10, OR10A2, FAM209B, RP11-325L12.3, DDHD2, DDX6P2, HIGD1AP1, BSNDP3, PLCXD2, RP11-317B7.2, PDS5A, CICP9, FEM1B, CTB-60B18.6, LA16C-60G3.7, SHLD2P2, RP11-281O15.2, RP11-334A14.2, LYPLA1P3, RP11-14N4.1,
ZBTB6, RP11-216M21.4, BOD1L2, RP1-66C13.4, POM121L10P, ZNF70P1, CGB5, RP11-20I23.3, NDUFA3P2, EIF4EP5, IFT80, CTB-60B18.10, RPS2P52, GPR32, RP11-629O4.1, CELA3A, ADRA2B, PHB1P8, RP1-172N19.3, AL031601.5, IPO11, AC073465.1, RP11-555K12.2, UTP15, SYDE2,
CICP11, BMS1P9, RPL37P25, RP11-142C4.4, EIF4EP3, SUMO2P17, ART5, ABHD10, GTSF1L, RP11-514P8.7, C7orf57, IL17C, BIVM, PRSS57, RP11-12A20.4, KLHL9, LINGO3, FTLP17, RP11-432M8.19, MYCLP2, GS1-542M4.3, TSPAN16, RP11-149F8.4, RP11-959I15.1, KRT18P44,
STPG3, AC008850.3, SMARCAD1, DNAJA1P4, FASTKD2, COX6CP7, BMS1P16, RP11-766H1.1, FKTN, RPL23AP91, EEF1GP7, RINT1, NAA35, LRRC40, TRMT11, KLHL27, MFN1, RP11-19N8.6, RP11-335F8.2, TMED10P1, IPO7P2, PSMD12P1, GXYLT1P6, CTD-3199J23.6, HSF5,
FRS2, SLC30A9, FGF2, AGGF1P1, CENPK, OR2A3P, RP11-761N21.2, RP11-347H15.2, HORMAD2, ZFAND1, NUP54, PLK4, DUS4L, GREP1, SMPD4P1, TNFRSF12A, ATL2, ECT2, OSTCP2, XXBAC-BPG111L9.8, AP000295.9, ALKBH8, C3orf52, EIF4A1P11, C19orf67,
KRT82, AP000687.1, AC037459.4, POLR2B, AMD1, RP4-655L22.4, CATSPER4, RP11-582E3.5, ORC2, NOL11, RPS6KC1, AFF4, METTL4, SLC66A1LP, RTTN, KCTD9P6, LRRC37A13P, ARL2BPP2, RP11-22N12.2, THAP12P7, RP11-439I14.1, RP11-115D7.3, POT1, SUCLA2P3, TPT1P7,
GAPDHP19, CD164L2, TTK, IGKV1D-33, GMNC, ADH5P4, GS1-393G12.13, NUP58, C16orf90, VN1R108P, HIPK4, SYCP2L, PPIAP27, RP11-196I18.3, RP11-85G20.2, RP11-24M17.5, CTD-3074O7.7, TCEA1, VPS50, PPIAP2, DPPA5, S100A2, RP3-366N23.4, HMGN2P40, PABPN1L,
CICP8, MTND4P7, CALM2, GTF2H3, GPR87, CTB-147N14.4, CEP170P1, TENT5B, USP48, IMPACT, SLC22A6, AC138517.5, ZNF561, HRH3, CIP2A, PLK2, CTB-60E11.12, ZNF204P, RP11-761B3.1, RPS3A, RP11-686D22.6, IQCF5, RP11-142L4.3, FCN3, ISCA2P1

Transcription factor: TPRX1 (tetrapeptide repeat homeobox 1)
